Organism: Rattus norvegicus
Source: Gene Ontology annotations
Aspect: biological process
Evidence codes: IBA biological aspect of ancestor; IEA electronic annotation; ISO sequence orthology; ISS sequence or structural similarity

Genes annotated directly (12):
- Ago2 (argonaute RISC catalytic component 2): involved in, ISS; ISO
- Btg2 (BTG anti-proliferation factor 2): acts upstream of or within, ISO
- Cnot1 (CCR4-NOT transcription complex, subunit 1): involved in, IEA; ISO
- Cnot7 (CCR4-NOT transcription complex, subunit 7): involved in, ISO
- Cpeb3 (cytoplasmic polyadenylation element binding protein 3): involved in, IEA; ISO
- Eif4enif1 (eukaryotic translation initiation factor 4E nuclear import factor 1): involved in, IEA; ISO
- Pabpc1 (poly(A) binding protein, cytoplasmic 1): involved in, ISS; IEA; ISO
- Tnrc6a (trinucleotide repeat containing adaptor 6A): involved in, IBA
- Tnrc6b (trinucleotide repeat containing adaptor 6B): involved in, IBA; IEA; ISO
- Tnrc6c (trinucleotide repeat containing adaptor 6C): involved in, IBA; IEA; ISO
- Tob1 (transducer of ErbB-2.1): involved in, ISS; ISO
- Zfp36 (zinc finger protein 36): involved in, ISS; ISO

GO term: positive regulation of nuclear-transcribed mRNA poly(A) tail shortening
Any process that increases the frequency, rate or extent of poly(A) tail shortening of a nuclear-transcribed mRNA. Poly(A) tail shortening is the decrease in length of the poly(A) tail of an mRNA from full length to an oligo(A) length.
Identifier: GO:0060213
Parent terms: is a regulation of nuclear-transcribed mRNA poly(A) tail shortening; is a positive regulation of mRNA catabolic process
Regulates: positively regulates nuclear-transcribed mRNA poly(A) tail shortening
